Organism: Drosophila melanogaster
Source: FlyEnrichr library GO Biological Process GeneRIF Predicted zscore
Set type: genes predicted for the term from their co-expression with genes already linked to it

Genes (40):
ci, sdk, Cep135, fra, ed, Inx3, nkd, fj, Cap-D2, wg, pon, 18w, fz, trn, Mi-2, robo2, Magi, jing, ptc, en, Wnt5, ft, Tollo, Inx2, jumu,
pzg, drl, fz2, S, ec, shg, bowl, N, Lam, Ino80, CtBP, hh, l(2)gl, Traf4, kug

Gene list: membrane protein intracellular domain proteolysis (GO:0031293)
